Organism: Escherichia coli K-12
Source: Gene Ontology annotations
Aspect: biological process
Evidence codes: IEP expression pattern; IMP mutant phenotype

Genes annotated directly (3):
- iraM (anti-adaptor protein IraM): acts upstream of or within, IEP PMID:18383615; IMP PMID:18383615
- mgtS (small protein MgtS): acts upstream of or within, IEP PMID:28512220
- phoQ (sensor histidine kinase PhoQ): acts upstream of or within, IMP PMID:10464230

GO term: cellular response to magnesium starvation
Any process that results in a change in state or activity of a cell (in terms of movement, secretion, enzyme production, gene expression, etc.) as a result of deprivation of magnesium.
Identifier: GO:0010350
Parent terms: is a cellular response to starvation
